Organism: Danio rerio
Source: Gene Ontology annotations
Aspect: biological process
Evidence codes: IEA electronic annotation

Genes annotated directly (1):
- mtbp (MDM2 binding protein): involved in, IEA

Further genes annotated to more specific terms (20):
- fanci (FA complementation group I)
- fbxo5 (F-box protein 5)
- inavaa (innate immunity activator a)
- klhl40a (kelch like family member 40a)
- klhl40b (kelch like family member 40b)
- mad2l2 (mitotic arrest deficient 2 like 2)
- mib1 (MIB E3 ubiquitin protein ligase 1)
- minar1 (membrane integral NOTCH2 associated receptor 1)
- n4bp1 (nedd4 binding protein 1)
- ndfip1l (Nedd4 family interacting protein 1, like)
- nxn (nucleoredoxin)
- pef1 (penta-EF-hand domain containing 1)
- phf23a (PHD finger protein 23a)
- phf23b (PHD finger protein 23b)
- spopla (speckle type BTB/POZ protein like a)
- spoplb (speckle type BTB/POZ protein like b)
- svbp (small vasohibin binding protein)
- ube2s (ubiquitin-conjugating enzyme E2S)
- ubxn1 (UBX domain protein 1)
- usp44 (ubiquitin specific peptidase 44)

GO term: regulation of protein ubiquitination
Any process that modulates the frequency, rate or extent of the addition of ubiquitin groups to a protein.
Identifier: GO:0031396
Parent terms: is a regulation of protein modification by small protein conjugation or removal
Regulates: regulates protein ubiquitination
Child terms with annotated genes: negative regulation of protein ubiquitination (10); positive regulation of protein ubiquitination (10); regulation of protein monoubiquitination (1)
